PREDNISONE
Homo sapiens, Harmonizome dataset DGIdb Drug Targets 2026

A synthetic glucocorticoid drug that is particularly effective as an immunosuppressant, and affects virtually all of the immune system. Prednisone is a prodrug that is converted by the liver into prednisolone (a beta-hydroxy group instead of the oxo group at position 11), which is the active drug and also a steroid. (Chemical Entities of Biological Interest Ontology, CHEBI_8382)

Link: https://dgidb.org/results?searchType=drug&searchTerms=PREDNISONE
Set type: drug
Association: protein-drug associations by data aggregation and curation
Measurement: association by data aggregation

Genes (42):
- RFXAP (regulatory factor X associated protein)
- ASNS (asparagine synthetase (glutamine-hydrolyzing))
- NFATC1 (nuclear factor of activated T cells 1)
- CCHCR1 (coiled-coil alpha-helical rod protein 1)
- GSTA1 (glutathione S-transferase alpha 1)
- MBP (myelin basic protein)
- ATF5 (activating transcription factor 5)
- CYBA (cytochrome b-245 alpha chain)
- CXCL12 (C-X-C motif chemokine ligand 12)
- BMP7 (bone morphogenetic protein 7)
- DOK5 (docking protein 5)
- MC2R (melanocortin 2 receptor)
- GATA3 (GATA binding protein 3)
- XRCC1 (X-ray repair cross complementing 1)
- TPMT (thiopurine S-methyltransferase)
- PTPRC (protein tyrosine phosphatase receptor type C)
- SLC19A1 (solute carrier family 19 member 1)
- GSTM1 (glutathione S-transferase mu 1)
- VWF (von Willebrand factor)
- CALCA (calcitonin related polypeptide alpha)
- TG (thyroglobulin)
- NOS3 (nitric oxide synthase 3)
- IFNG (interferon gamma)
- ITGB2 (integrin subunit beta 2)
- CTLA4 (cytotoxic T-lymphocyte associated protein 4)
- APOE (apolipoprotein E)
- GSTP1 (glutathione S-transferase pi 1)
- CYP3A5 (cytochrome P450 family 3 subfamily A member 5)
- NR3C1 (nuclear receptor subfamily 3 group C member 1)
- EDNRA (endothelin receptor type A)
- TYMS (thymidylate synthetase)
- ANXA1 (annexin A1)
- MYC (MYC proto-oncogene, bHLH transcription factor)
- ATM (ATM serine/threonine kinase)
- CHEK2 (checkpoint kinase 2)
- ABCB1 (ATP binding cassette subfamily B member 1)
- CYP2C9 (cytochrome P450 family 2 subfamily C member 9)
- CYP1A2 (cytochrome P450 family 1 subfamily A member 2)
- CYP2D6 (cytochrome P450 family 2 subfamily D member 6 (gene/pseudogene))
- HSD17B10 (hydroxysteroid 17-beta dehydrogenase 10)
- CYP3A4 (cytochrome P450 family 3 subfamily A member 4)
- AR (androgen receptor)
